regulation of protein localization to chromatin
Drosophila melanogaster, Gene Ontology annotations

Any process that modulates the frequency, rate or extent of protein localization to chromatin.

Identifier: GO:1905634
Synonyms: regulation of protein localisation to chromatin
Parent terms: is a regulation of protein localization
Regulates: regulates protein localization to chromatin
Child terms with annotated genes: positive regulation of protein localization to chromatin (1)
Aspect: biological process
Evidence codes: IMP mutant phenotype

Genes annotated directly (1):
- Su(var)205 (Suppressor of variegation 205): involved in, IMP (has input Ssrp; happens during response to heat) PMID:20889714

Further genes annotated to more specific terms (1):
Haspin
